Hepatitis B virus subtype adyw: curated Gene Ontology annotations
Source: UniProt-GOA
Evidence codes: IPI physical interaction

identical protein binding (molecular function, GO:0042802)
- C (Capsid protein): enables, IPI with UniProtKB:P03147 PMID:18587050; enables, IPI with UniProtKB:P03147 PMID:23871485

protein binding (molecular function, GO:0005515)
- S (Large envelope protein): enables, IPI with UniProtKB:O75843 PMID:23851574
